Organism: Homo sapiens
Source: Gene Ontology annotations
Aspect: biological process
Evidence codes: IEA electronic annotation; ISS sequence or structural similarity

Genes annotated directly (1):
- ZNF365 (zinc finger protein 365): involved in, ISS; IEA

Further genes annotated to more specific terms (1):
- DLL1 (delta like canonical Notch ligand 1)

GO term: cerebellar molecular layer morphogenesis
The process in which the anatomical structure of the cerebellar molecular layer is generated and organized. The molecular layer is the outermost layer of the cerebellar cortex. It contains the parallel fibers of the granule cells, interneurons such as stellate and basket cells, and the dendrites of the underlying Purkinje cells.
Identifier: GO:0021687
Parent terms: is a anatomical structure morphogenesis; part of cerebellar molecular layer development; part of cerebellar cortex morphogenesis
Child terms with annotated genes: cerebellar molecular layer formation (1)
